mammary gland primordium epithelium
Mus musculus, Alliance of Genome Resources curated wild-type expression

Identifier: EMAPA:38038
Parent terms: part of mammary gland primordium
Aspect: anatomical structure

Genes expressed here (48):
- Bmp2 (bone morphogenetic protein 2): (TS21, RNA in situ) PMID:8787747
- Bmp4 (bone morphogenetic protein 4): (TS21, RNA in situ) PMID:8787747
- Ccnd1 (cyclin D1): (TS24, immunohistochemistry) PMID:14623238; (TS22, immunohistochemistry) PMID:14623238
- Cdh2 (cadherin 2): (TS22, immunohistochemistry) PMID:33132190
- Ctnnb1 (catenin beta 1): (TS24, immunohistochemistry) PMID:11834740
- Eaf2 (ELL associated factor 2): (TS23, RNA in situ) PMID:14517999
- Egfr (epidermal growth factor receptor): (TS22, immunohistochemistry) PMID:17960183
- Erbb2 (erb-b2 receptor tyrosine kinase 2): (TS21, immunohistochemistry) PMID:16140987; (TS21, immunohistochemistry) PMID:17960183; 1 more
- Erbb3 (erb-b2 receptor tyrosine kinase 3): (TS22, immunohistochemistry) PMID:17960183
- Erbb4 (erb-b2 receptor tyrosine kinase 4): (TS21, immunohistochemistry) PMID:16140987; (TS21, RNA in situ) PMID:16140987; 1 more
- Esr1 (estrogen receptor 1 (alpha)): (TS21, RNA in situ) PMID:9256346
- Esrra (estrogen related receptor, alpha): (TS21, RNA in situ) PMID:9256346
- Etv1 (ets variant 1): (TS23, RNA in situ) PMID:9285689
- Etv4 (ets variant 4): (TS23, RNA in situ) PMID:9285689
- Etv5 (ets variant 5): (TS23, RNA in situ) PMID:9285689
- Fgfr2 (fibroblast growth factor receptor 2): (TS22, RNA in situ) PMID:7655084; (TS24, RNA in situ) PMID:7655084; 1 more
- Gli3 (GLI-Kruppel family member GLI3): (TS21, RNA in situ) PMID:22046263
- Hmga2 (high mobility group AT-hook 2): (TS22, immunohistochemistry) PMID:23307470
- Ihh (Indian hedgehog): (TS24, RNA in situ) PMID:14623238
- Kdm5b (lysine demethylase 5B): (TS22, RNA in situ) PMID:14516692
- Kit (Kit proto-oncogene receptor tyrosine kinase): (TS21, immunohistochemistry) PMID:7537375
- Krt14 (keratin 14): (TS23, immunohistochemistry) PMID:19937336; (TS22, immunohistochemistry) PMID:33132190
- Krt5 (keratin 5): (TS23, immunohistochemistry) PMID:19937336
- Krt8 (keratin 8): (TS22, immunohistochemistry) PMID:33132190
- Lef1 (lymphoid enhancer binding factor 1): (TS21, immunohistochemistry) PMID:22509524; (TS22, immunohistochemistry) PMID:14623238
- Ltbp1 (latent transforming growth factor beta binding protein 1): (TS25, knock-in reporter) PMID:24262428
- Msx1 (msh homeobox 1): (TS21, RNA in situ) PMID:8787747
- Msx2 (msh homeobox 2): (TS21, RNA in situ) PMID:8787747
- Nrg1 (neuregulin 1): (TS21, immunohistochemistry) PMID:17960183; (TS22, immunohistochemistry) PMID:17960183
- Nrg2 (neuregulin 2): (TS22, immunohistochemistry) PMID:17960183
- Nrg3 (neuregulin 3): (TS22, immunohistochemistry) PMID:16140987; (TS21, immunohistochemistry) PMID:16140987
- Plpp3 (phospholipid phosphatase 3): (TS24, knock-in reporter) PMID:19123136; (TS21, knock-in reporter) PMID:19123136; 1 more
- Ptch1 (patched 1): (TS24, RNA in situ) PMID:14623238
- Rarb (retinoic acid receptor, beta): (TS21, immunohistochemistry) PMID:22387209
- Sema3d (sema domain, immunoglobulin domain (Ig), short basic domain, secreted, (semaphorin) 3D): (TS21, RNA in situ) PMID:30628891
- Sema3f (sema domain, immunoglobulin domain (Ig), short basic domain, secreted, (semaphorin) 3F): (TS21, RNA in situ) PMID:30628891
- Sema6a (sema domain, transmembrane domain (TM), and cytoplasmic domain, (semaphorin) 6A): (TS21, RNA in situ) PMID:30628891
- Shh (sonic hedgehog signaling molecule): (TS24, RNA in situ) PMID:14623238
- Six1 (sine oculis-related homeobox 1): (TS25, knock-in reporter) PMID:20074369
- Smad1 (SMAD family member 1): (TS21, immunohistochemistry) PMID:22509524
- Smad5 (SMAD family member 5): (TS21, immunohistochemistry) PMID:22509524
- Smad9 (SMAD family member 9): (TS21, immunohistochemistry) PMID:22509524
- Sostdc1 (sclerostin domain containing 1): (TS25, RNA in situ) PMID:22509524; (TS23, RNA in situ) PMID:22509524; 1 more
- Sox11 (SRY (sex determining region Y)-box 11): (TS22, immunohistochemistry) PMID:33969421
- Trp63 (transformation related protein 63): (TS21, immunohistochemistry) PMID:37919421
- Vegfa (vascular endothelial growth factor A): (TS22, knock-in reporter) PMID:10433823
- Vim (vimentin): (TS22, immunohistochemistry) PMID:33132190
- Wnt10b (WNT family member 10B): (TS22, immunohistochemistry) PMID:23307470
